# Decreased testosterone in males

Organism: Homo sapiens
Source: Enrichr library DisGeNET
Set type: genes associated with a disease
Resource: https://www.disgenet.org

Genes (35):
LEPR, GATA4, VAMP7, GNRH1, DMRT3, SOX9, FGFR1, ZMPSTE24, WDR11, NSMF, HS6ST1, WWOX, ANOS1, FGF17, FGF8, TAC3, SLC39A4, SRY, NR0B1, PROKR2, KISS1R, KISS1, LEP, WT1, ZFPM2,
CHD7, DUSP6, TACR3, LMNA, PROK2, NR5A1, SPRY4, GNRHR, FSHB, MAP3K1
